Organism: Mus musculus
Source: miEAA, miRBase Seed family mature

microRNAs (1):
- mmu-miR-466f-5p

microRNA set: ACGUGUG
